Organism: Homo sapiens
Source: Human Protein Atlas (part 1 of 2)

Genes (1298):
- ENSG00000259066: (group enriched, 5.4 nCPM)
- RHEX: (cell type enhanced, 1184.9 nCPM)
- THTPA: (cell type enhanced, 3.9 nCPM)
- EMX1: (group enriched, 236.7 nCPM)
- RNF43: (group enriched, 86.4 nCPM)
- CCSER1: (cell type enhanced, 3461.7 nCPM)
- RBFOX1: (cell type enhanced, 3330.3 nCPM)
- MRPS18B (mitochondrial ribosomal protein S18B): (cell type enhanced, 18.4 nCPM)
- KL: (cell type enhanced, 308.7 nCPM)
- SLC22A12: (cell type enriched, 103.6 nCPM)
- RHOBTB1: (cell type enhanced, 991.8 nCPM)
- MMP11: (cell type enhanced, 2.7 nCPM)
- KIRREL1: (cell type enriched, 774.6 nCPM)
- ZNF546: (cell type enhanced, 18.6 nCPM)
- TNKS: (cell type enhanced, 326.5 nCPM)
- CFH: (cell type enhanced, 99.0 nCPM)
- SCNN1D: (cell type enhanced, 13.8 nCPM)
- FMN2: (cell type enhanced, 1883.6 nCPM)
- IPO4: (cell type enhanced, 1.5 nCPM)
- RGL3 (ral guanine nucleotide dissociation stimulator like 3): (cell type enhanced, 237.0 nCPM)
- SLCO4C1: (cell type enhanced, 107.3 nCPM)
- CFAP221: (cell type enhanced, 209.4 nCPM)
- TCAF2: (group enriched, 25.2 nCPM)
- PRDM5: (cell type enhanced, 318.8 nCPM)
- NOTCH4: (group enriched, 5.1 nCPM)
- AGMO: (cell type enhanced, 204.2 nCPM)
- RAP1GAP: (cell type enhanced, 128.9 nCPM)
- CDC42EP2: (group enriched, 18.1 nCPM)
- TMEM72: (group enriched, 208.7 nCPM)
- C10orf67: (cell type enhanced, 44.3 nCPM)
- AMOTL2: (cell type enhanced, 85.9 nCPM)
- IQCJ-SCHIP1: (cell type enhanced, 2998.9 nCPM)
- KCNK5: (cell type enhanced, 353.7 nCPM)
- ENSG00000266202: (cell type enhanced, 20.3 nCPM)
- ZDHHC14: (cell type enhanced, 573.8 nCPM)
- CLIP4: (cell type enhanced, 577.9 nCPM)
- CDC42EP5: (cell type enhanced, 34.5 nCPM)
- PPM1B: (cell type enhanced, 199.2 nCPM)
- SRSF1: (cell type enhanced, 8.6 nCPM)
- LYPD8: (cell type enhanced, 4.5 nCPM)
- ZBTB46: (cell type enhanced, 261.7 nCPM)
- CLDN23: (cell type enhanced, 4.4 nCPM)
- GRB14: (cell type enhanced, 461.9 nCPM)
- AADACL4: (cell type enriched, 19.6 nCPM)
- FAM81A: (cell type enhanced, 162.9 nCPM)
- DNAJC28: (cell type enhanced, 4.4 nCPM)
- CTTNBP2: (cell type enhanced, 315.9 nCPM)
- ZNF619: (cell type enhanced, 3.2 nCPM)
- AGXT2: (group enriched, 417.4 nCPM)
- CCNP: (cell type enhanced, 37.1 nCPM)
- MAPT: (group enriched, 158.5 nCPM)
- UGT8: (group enriched, 243.3 nCPM)
- PLEKHM1: (cell type enhanced, 44.0 nCPM)
- TMEM132E: (cell type enhanced, 11.9 nCPM)
- RNF5: (cell type enhanced, 8.9 nCPM)
- FGF11: (cell type enhanced, 4.5 nCPM)
- RAD17: (cell type enhanced, 44.7 nCPM)
- ZNF804A: (cell type enhanced, 832.6 nCPM)
- WNT5A: (cell type enhanced, 117.8 nCPM)
- MINAR2: (cell type enhanced, 14.7 nCPM)
- HPN: (cell type enhanced, 451.8 nCPM)
- KRTAP5-10: (cell type enhanced, 2.0 nCPM)
- NPR3: (cell type enhanced, 290.9 nCPM)
- CYP21A2: (cell type enhanced, 6.4 nCPM)
- RNASE10: (group enriched, 8.6 nCPM)
- RFLNB: (cell type enhanced, 11.1 nCPM)
- ENSG00000259371: (group enriched, 2.5 nCPM)
- FAM86B1: (cell type enhanced, 3.8 nCPM)
- NDNF: (cell type enhanced, 470.5 nCPM)
- PTPRK: (group enriched, 622.3 nCPM)
- PTPN20: (cell type enhanced, 83.3 nCPM)
- OCLN: (cell type enhanced, 134.9 nCPM)
- ZC3H11B: (group enriched, 14.2 nCPM)
- XNDC1N: (group enriched, 80.7 nCPM)
- BORCS8-MEF2B: (group enriched, 8.9 nCPM)
- SLC45A1: (cell type enriched, 114.9 nCPM)
- DHRS4L2: (cell type enhanced, 27.0 nCPM)
- NTNG1: (cell type enriched, 3414.9 nCPM)
- CASR: (cell type enriched, 579.9 nCPM)
- SAP25: (cell type enhanced, 9.5 nCPM)
- EEF2K: (cell type enhanced, 48.3 nCPM)
- CHTF8: (cell type enhanced, 47.3 nCPM)
- XKR9: (group enriched, 28.0 nCPM)
- TNNT2: (group enriched, 112.8 nCPM)
- SLC26A6: (cell type enhanced, 51.6 nCPM)
- PRKACA: (cell type enhanced, 21.8 nCPM)
- NDUFS1: (cell type enhanced, 139.3 nCPM)
- NOS1AP: (cell type enhanced, 749.4 nCPM)
- MC1R: (cell type enhanced, 6.9 nCPM)
- IQANK1: (group enriched, 39.9 nCPM)
- PKP4: (cell type enhanced, 1480.6 nCPM)
- SHMT1: (cell type enriched, 220.2 nCPM)
- ZNF197: (group enriched, 37.9 nCPM)
- CCBE1: (cell type enhanced, 1052.3 nCPM)
- COL7A1: (cell type enhanced, 51.4 nCPM)
- THNSL1: (cell type enhanced, 5.6 nCPM)
- LRRC37A3: (cell type enhanced, 155.1 nCPM)
- ARHGEF12: (cell type enhanced, 1102.1 nCPM)
- KBTBD11 (kelch repeat and BTB domain containing 11): (group enriched, 42.1 nCPM)
- DPP6: (cell type enhanced, 3210.5 nCPM)
- TIGAR: (group enriched, 25.0 nCPM)
- NECAP1: (cell type enhanced, 15.5 nCPM)
- DTX2: (cell type enhanced, 53.3 nCPM)
- DOC2B: (cell type enhanced, 16.6 nCPM)
- CDC42: (cell type enhanced, 153.4 nCPM)
- D2HGDH: (cell type enhanced, 180.8 nCPM)
- ACSL4: (cell type enhanced, 905.2 nCPM)
- TRIM26: (group enriched, 66.9 nCPM)
- ZHX3: (cell type enhanced, 454.9 nCPM)
- PLGLB1 (plasminogen like B1): (cell type enhanced, 21.4 nCPM)
- TSPAN2: (cell type enhanced, 313.1 nCPM)
- ITCH: (group enriched, 258.0 nCPM)
- NLRP10 (NLR family pyrin domain containing 10): (cell type enhanced, 1.3 nCPM)
- IPCEF1: (group enriched, 282.9 nCPM)
- SMIM17: (group enriched, 3.4 nCPM)
- PLCL1: (cell type enhanced, 2270.6 nCPM)
- BNC2: (cell type enhanced, 1190.8 nCPM)
- GOLGA6L4: (group enriched, 7.5 nCPM)
- UGT3A1: (cell type enhanced, 48.7 nCPM)
- GET1: (cell type enhanced, 63.2 nCPM)
- ZNF69 (zinc finger protein 69): (cell type enhanced, 164.0 nCPM)
- KANK1: (cell type enhanced, 2505.6 nCPM)
- ENSG00000258691: (cell type enhanced, 8.2 nCPM)
- WIPF3: (group enriched, 527.8 nCPM)
- RNF229: (group enriched, 11.5 nCPM)
- RIPOR3: (cell type enhanced, 212.7 nCPM)
- MANSC4: (cell type enhanced, 10.3 nCPM)
- LHX1: (group enriched, 292.6 nCPM)
- IFNE: (group enriched, 2.6 nCPM)
- CHRFAM7A (CHRNA7 (exons 5-10) and FAM7A (exons A-E) fusion): (group enriched, 5.9 nCPM)
- AFMID: (cell type enhanced, 250.1 nCPM)
- MED20: (group enriched, 8.3 nCPM)
- ENSG00000267179: (cell type enhanced, 10.9 nCPM)
- NINL: (cell type enhanced, 296.5 nCPM)
- UMAD1: (group enriched, 280.2 nCPM)
- LRRC57: (cell type enhanced, 11.4 nCPM)
- RHBG: (cell type enhanced, 107.2 nCPM)
- TBC1D3L: (cell type enhanced, 1.3 nCPM)
- COLEC10: (cell type enhanced, 78.3 nCPM)
- GTF2H2: (cell type enhanced, 37.9 nCPM)
- AHR: (cell type enhanced, 224.9 nCPM)
- MARCOL: (cell type enhanced, 12.9 nCPM)
- AGRN: (group enriched, 132.7 nCPM)
- ENSG00000250349: (group enriched, 45.5 nCPM)
- SPOUT1: (cell type enhanced, 9.3 nCPM)
- TIMM22: (cell type enhanced, 10.1 nCPM)
- LRRC55: (cell type enhanced, 1.0 nCPM)
- PAX2: (group enriched, 340.7 nCPM)
- PTPN13: (cell type enhanced, 1754.6 nCPM)
- SLC6A13: (group enriched, 421.7 nCPM)
- CCDC71L: (group enriched, 8.6 nCPM)
- PLGLB2: (cell type enriched, 1.5 nCPM)
- RRN3: (cell type enhanced, 29.9 nCPM)
- EGF: (cell type enriched, 4773.2 nCPM)
- HNF1B: (group enriched, 254.6 nCPM)
- CLCNKA: (cell type enhanced, 187.8 nCPM)
- RERG: (cell type enhanced, 1212.0 nCPM)
- FOXD2: (cell type enhanced, 33.3 nCPM)
- CHRNA4: (cell type enhanced, 24.7 nCPM)
- TMEM52B (transmembrane protein 52B): (group enriched, 1014.5 nCPM)
- NSF: (cell type enhanced, 151.0 nCPM)
- DEPTOR: (cell type enhanced, 578.3 nCPM)
- SRGAP2C: (cell type enriched, 745.9 nCPM)
- WDFY1: (group enriched, 72.5 nCPM)
- NPIPA2 (nuclear pore complex interacting protein family member A2): (cell type enhanced, 1.0 nCPM)
- ADAMTS16 (ADAM metallopeptidase with thrombospondin type 1 motif 16): (cell type enhanced, 351.8 nCPM)
- SLC1A1: (cell type enhanced, 417.7 nCPM)
- IBTK: (group enriched, 117.2 nCPM)
- XKR4 (XK related 4): (group enriched, 402.1 nCPM)
- PKLR: (group enriched, 11.3 nCPM)
- RETREG1: (cell type enhanced, 806.0 nCPM)
- MEI4: (cell type enhanced, 68.7 nCPM)
- PABPN1: (group enriched, 184.0 nCPM)
- KCNJ15: (group enriched, 1013.7 nCPM)
- ARMH4: (cell type enhanced, 1276.0 nCPM)
- COQ8A: (group enriched, 39.5 nCPM)
- XKR6: (group enriched, 481.6 nCPM)
- SLC12A1: (cell type enriched, 3067.8 nCPM)
- AKT3: (group enriched, 963.7 nCPM)
- USP49: (group enriched, 50.7 nCPM)
- PARN (poly(A)-specific ribonuclease): (cell type enhanced, 110.2 nCPM)
- POLA2 (DNA polymerase alpha 2, accessory subunit): (cell type enhanced, 44.9 nCPM)
- ZNF500: (cell type enhanced, 18.4 nCPM)
- LRP4: (cell type enhanced, 111.1 nCPM)
- NPR1: (cell type enhanced, 60.9 nCPM)
- PKHD1 (PKHD1 ciliary IPT domain containing fibrocystin/polyductin): (group enriched, 3459.8 nCPM)
- CACNA1D: (cell type enhanced, 583.3 nCPM)
- SLC25A24 (solute carrier family 25 member 24): (cell type enhanced, 64.0 nCPM)
- NAT8: (cell type enhanced, 29.2 nCPM)
- MFHAS1: (cell type enhanced, 508.9 nCPM)
- CLDN10: (cell type enhanced, 549.1 nCPM)
- SLC47A2: (cell type enhanced, 298.8 nCPM)
- SDCCAG8: (cell type enhanced, 260.4 nCPM)
- EPHA1: (cell type enhanced, 9.3 nCPM)
- OSBPL3: (cell type enhanced, 602.4 nCPM)
- BHMT: (cell type enhanced, 420.8 nCPM)
- SLC13A1: (group enriched, 767.4 nCPM)
- ZNF852: (group enriched, 10.3 nCPM)
- ACTN4: (cell type enhanced, 1068.5 nCPM)
- DPYS: (group enriched, 389.5 nCPM)
- ENSG00000285330: (group enriched, 21.2 nCPM)
- EBNA1BP2: (cell type enhanced, 388.7 nCPM)
- OR52I1: (cell type enhanced, 1.1 nCPM)
- PARD3B: (cell type enhanced, 4928.4 nCPM)
- SIM1: (cell type enhanced, 372.1 nCPM)
- IQSEC2 (IQ motif and Sec7 domain ArfGEF 2): (cell type enhanced, 267.4 nCPM)
- CHRNB1: (cell type enhanced, 3.6 nCPM)
- PIGW (phosphatidylinositol glycan anchor biosynthesis class W): (cell type enhanced, 2.2 nCPM)
- ZNF436: (group enriched, 5.3 nCPM)
- CCDC178 (coiled-coil domain containing 178): (cell type enhanced, 231.1 nCPM)
- HSD11B2: (cell type enhanced, 277.6 nCPM)
- RIGI: (group enriched, 47.0 nCPM)
- SLC25A26: (cell type enhanced, 82.5 nCPM)
- SLC22A5: (cell type enriched, 548.0 nCPM)
- DNAAF4: (cell type enhanced, 56.3 nCPM)
- WWOX: (cell type enhanced, 2770.2 nCPM)
- ALOX5 (arachidonate 5-lipoxygenase): (group enriched, 131.7 nCPM)
- SCN11A: (cell type enhanced, 169.8 nCPM)
- CENATAC: (cell type enhanced, 91.6 nCPM)
- RPH3AL: (cell type enhanced, 90.5 nCPM)
- SGPP1: (cell type enhanced, 186.9 nCPM)
- ALKBH6: (group enriched, 4.6 nCPM)
- CTXN3: (cell type enhanced, 2.8 nCPM)
- POLR3E: (cell type enhanced, 25.9 nCPM)
- DET1: (cell type enhanced, 32.8 nCPM)
- ERBB4: (cell type enhanced, 6347.8 nCPM)
- FGF9: (cell type enhanced, 99.5 nCPM)
- CPEB2: (cell type enhanced, 369.5 nCPM)
- ZNF804B: (cell type enhanced, 490.5 nCPM)
- HAVCR1: (cell type enriched, 70.5 nCPM)
- ENSG00000283782: (cell type enhanced, 221.2 nCPM)
- INPP5J (inositol polyphosphate-5-phosphatase J): (cell type enhanced, 65.3 nCPM)
- NRP1 (neuropilin 1): (cell type enhanced, 611.9 nCPM)
- SHANK3: (group enriched, 36.2 nCPM)
- ALS2CL: (cell type enhanced, 1308.6 nCPM)
- CLDN12: (cell type enhanced, 44.7 nCPM)
- CSPP1: (cell type enhanced, 559.6 nCPM)
- PLXNB1: (cell type enhanced, 121.2 nCPM)
- ZBTB22: (group enriched, 4.2 nCPM)
- BBOX1: (cell type enhanced, 350.2 nCPM)
- NOX4: (group enriched, 978.1 nCPM)
- PRDM16 (PR/SET domain 16): (cell type enhanced, 277.9 nCPM)
- DCDC2: (cell type enhanced, 1047.2 nCPM)
- RNASEH1: (group enriched, 3.8 nCPM)
- MGAM: (cell type enhanced, 295.0 nCPM)
- FGGY: (cell type enhanced, 778.6 nCPM)
- GLYATL1: (group enriched, 110.7 nCPM)
- TMEM207: (cell type enriched, 33.2 nCPM)
- UNC5C: (cell type enhanced, 966.3 nCPM)
- SEMA3F: (cell type enhanced, 70.6 nCPM)
- CYS1: (group enriched, 273.5 nCPM)
- CC2D1A: (cell type enhanced, 26.2 nCPM)
- PCMTD2 (protein-L-isoaspartate (D-aspartate) O-methyltransferase domain containing 2): (cell type enhanced, 186.3 nCPM)
- SNX14: (group enriched, 123.9 nCPM)
- DECR2: (cell type enhanced, 24.9 nCPM)
- ENSG00000268083: (cell type enhanced, 1.3 nCPM)
- CORO2B: (cell type enhanced, 369.9 nCPM)
- CDH16: (cell type enhanced, 169.5 nCPM)
- PDE4DIP: (group enriched, 1129.4 nCPM)
- ENSG00000283149: (cell type enhanced, 8.2 nCPM)
- ACACA: (cell type enhanced, 198.4 nCPM)
- SCRIB (scribble planar cell polarity protein): (cell type enhanced, 18.6 nCPM)
- KCNMB3: (cell type enhanced, 30.5 nCPM)
- SDHA (succinate dehydrogenase complex flavoprotein subunit A): (cell type enhanced, 76.1 nCPM)
- SLC22A6 (solute carrier family 22 member 6): (cell type enriched, 365.4 nCPM)
- FREM2: (cell type enhanced, 214.1 nCPM)
- GOLGA6L9: (cell type enhanced, 6.0 nCPM)
- NUGGC: (group enriched, 54.2 nCPM)
- ENSG00000282278: (cell type enhanced, 512.8 nCPM)
- ZKSCAN7: (cell type enhanced, 10.0 nCPM)
- GLYAT: (cell type enhanced, 460.3 nCPM)
- ZNF707: (group enriched, 9.3 nCPM)
- HS6ST2: (cell type enhanced, 414.0 nCPM)
- BTBD7: (group enriched, 211.6 nCPM)
- CDKL2: (cell type enhanced, 73.1 nCPM)
- TRPM6: (cell type enhanced, 1018.2 nCPM)
- ARHGAP27: (cell type enhanced, 37.8 nCPM)
- CHD1L (chromodomain helicase DNA binding protein 1 like): (cell type enhanced, 42.3 nCPM)
- ZFHX2: (cell type enhanced, 85.9 nCPM)
- TBC1D9B: (cell type enhanced, 51.4 nCPM)
- MTSS1: (cell type enhanced, 1518.9 nCPM)
- BMP3: (cell type enhanced, 42.9 nCPM)
- NBPF14: (cell type enhanced, 91.4 nCPM)
- SLC25A32: (cell type enhanced, 42.8 nCPM)
- SEMG2 (semenogelin 2): (cell type enhanced, 1.1 nCPM)
- ACOT4: (cell type enhanced, 1.0 nCPM)
- MLXIPL: (cell type enhanced, 193.1 nCPM)
- DDR1: (group enriched, 51.8 nCPM)
- CASP8AP2: (cell type enhanced, 49.0 nCPM)
- EHHADH: (cell type enhanced, 271.5 nCPM)
- LAMB4: (cell type enhanced, 31.9 nCPM)
- POU3F3: (group enriched, 71.1 nCPM)
- EPB41L5: (cell type enhanced, 1344.4 nCPM)
- PCGF2: (group enriched, 22.7 nCPM)
- MGAM2: (cell type enhanced, 15.0 nCPM)
- SNX10: (cell type enhanced, 363.1 nCPM)
- DACH2 (dachshund family transcription factor 2): (group enriched, 847.1 nCPM)
- FRK: (group enriched, 173.3 nCPM)
- ARRB1: (cell type enhanced, 279.0 nCPM)
- SLC12A3: (cell type enriched, 9100.1 nCPM)
- NPIPA5: (cell type enhanced, 2.7 nCPM)
- ZPLD1 (zona pellucida like domain containing 1): (cell type enhanced, 78.2 nCPM)
- SGSM1: (cell type enhanced, 165.3 nCPM)
- LINC02210-CRHR1: (group enriched, 30.8 nCPM)
- COL4A3: (cell type enhanced, 2819.5 nCPM)
- NPIPA8 (nuclear pore complex interacting protein family member A8): (group enriched, 2.9 nCPM)
- FXYD4: (group enriched, 131.1 nCPM)
- USP24: (cell type enhanced, 677.8 nCPM)
- CA12 (carbonic anhydrase 12): (cell type enhanced, 1262.8 nCPM)
- ARNT2: (cell type enhanced, 271.9 nCPM)
- KCNH6 (potassium voltage-gated channel subfamily H member 6): (cell type enhanced, 95.4 nCPM)
- HELT: (group enriched, 1.2 nCPM)
- SNX31: (cell type enhanced, 195.3 nCPM)
- FMO4: (cell type enhanced, 120.9 nCPM)
- EVPLL: (group enriched, 11.3 nCPM)
- SLC12A7: (cell type enhanced, 74.6 nCPM)
- TIGD5: (group enriched, 2.9 nCPM)
- SGIP1: (cell type enhanced, 819.5 nCPM)
- IL17RD: (cell type enhanced, 79.2 nCPM)
- ASAP3: (group enriched, 63.4 nCPM)
- CDH9: (group enriched, 357.4 nCPM)
- UNCX: (cell type enhanced, 6.5 nCPM)
- NEBL: (cell type enhanced, 4258.9 nCPM)
- LGR4: (cell type enhanced, 1083.9 nCPM)
- FAM20C (FAM20C golgi associated secretory pathway kinase): (group enriched, 212.9 nCPM)
- CRACD: (cell type enhanced, 462.3 nCPM)
- COL26A1: (cell type enhanced, 108.8 nCPM)
- TRIM2: (cell type enhanced, 413.6 nCPM)
- MARF1: (cell type enhanced, 60.4 nCPM)
- SRGAP2: (group enriched, 1255.4 nCPM)
- CEACAM19: (cell type enhanced, 147.9 nCPM)
- FRMD3: (cell type enhanced, 1018.5 nCPM)
- TRIM71: (cell type enhanced, 42.9 nCPM)
- LTB4R: (cell type enhanced, 8.3 nCPM)
- HOXD3: (cell type enhanced, 189.5 nCPM)
- CALCR: (group enriched, 395.7 nCPM)
- LCNL1: (cell type enhanced, 47.2 nCPM)
- HAPLN4 (hyaluronan and proteoglycan link protein 4): (group enriched, 3.1 nCPM)
- SLC36A2: (group enriched, 429.5 nCPM)
- SLC6A18: (group enriched, 8.9 nCPM)
- LGI2: (cell type enhanced, 22.4 nCPM)
- SEMA7A: (group enriched, 4.6 nCPM)
- DENND11: (cell type enhanced, 46.5 nCPM)
- LY6E: (cell type enhanced, 21.2 nCPM)
- CNKSR3: (group enriched, 559.3 nCPM)
- TMIE: (cell type enhanced, 5.4 nCPM)
- RASSF7: (cell type enhanced, 45.9 nCPM)
- ADAMTS19: (cell type enhanced, 1207.1 nCPM)
- COL4A4: (cell type enhanced, 1080.7 nCPM)
- CDHR5: (group enriched, 92.0 nCPM)
- TMT1A: (group enriched, 76.6 nCPM)
- CRELD1: (group enriched, 22.3 nCPM)
- OR2G6: (cell type enriched, 37.2 nCPM)
- NKD1 (NKD inhibitor of Wnt signaling pathway 1): (cell type enriched, 438.0 nCPM)
- STN1: (cell type enhanced, 63.2 nCPM)
- UGT2A3 (UDP glucuronosyltransferase family 2 member A3): (cell type enriched, 108.5 nCPM)
- ITPKB (inositol-trisphosphate 3-kinase B): (cell type enhanced, 420.3 nCPM)
- GRAMD1B (GRAM domain containing 1B): (cell type enhanced, 975.5 nCPM)
- PTEN (phosphatase and tensin homolog): (cell type enhanced, 220.3 nCPM)
- LRRC61: (cell type enhanced, 13.0 nCPM)
- TINAG: (group enriched, 472.7 nCPM)
- COG5: (group enriched, 234.8 nCPM)
- SMIM10L1: (cell type enhanced, 8.5 nCPM)
- CACNB4: (cell type enhanced, 623.7 nCPM)
- NRIP2: (cell type enhanced, 20.9 nCPM)
- SPICE1: (group enriched, 47.3 nCPM)
- MCRIP1: (cell type enhanced, 32.5 nCPM)
- RGL2: (cell type enhanced, 34.3 nCPM)
- LRRC37A2: (cell type enhanced, 37.8 nCPM)
- PLCE1: (cell type enriched, 2511.8 nCPM)
- SULF2: (cell type enhanced, 423.3 nCPM)
- CHDH: (cell type enhanced, 132.8 nCPM)
- GABBR1: (cell type enhanced, 67.1 nCPM)
- PEX26: (group enriched, 34.3 nCPM)
- HGD: (cell type enhanced, 185.9 nCPM)
- FXYD6-FXYD2: (cell type enriched, 26.2 nCPM)
- ADHFE1: (group enriched, 63.9 nCPM)
- EPHA7: (cell type enhanced, 201.7 nCPM)
- OR2T11 (olfactory receptor family 2 subfamily T member 11): (cell type enriched, 68.1 nCPM)
- SURF6: (cell type enhanced, 13.7 nCPM)
- RAB11FIP3: (cell type enriched, 1639.4 nCPM)
- PHF21B: (cell type enhanced, 265.6 nCPM)
- TNK1: (cell type enhanced, 3.1 nCPM)
- SHROOM4: (cell type enhanced, 226.7 nCPM)
- RNF152: (cell type enhanced, 1090.7 nCPM)
- VEGFA: (cell type enhanced, 1272.4 nCPM)
- CCN2: (cell type enhanced, 979.7 nCPM)
- SCTR: (cell type enhanced, 137.8 nCPM)
- ZNF844 (zinc finger protein 844): (cell type enhanced, 35.3 nCPM)
- MXRA5: (cell type enhanced, 52.2 nCPM)
- PDZD2: (cell type enhanced, 1410.4 nCPM)
- SLC16A9 (solute carrier family 16 member 9): (group enriched, 1103.2 nCPM)
- NPIPB12: (group enriched, 4.2 nCPM)
- TRPV6: (cell type enhanced, 19.7 nCPM)
- TMSB4Y: (cell type enhanced, 1.5 nCPM)
- STPG2: (cell type enhanced, 570.6 nCPM)
- ARHGEF26: (group enriched, 836.0 nCPM)
- KNG1: (group enriched, 648.3 nCPM)
- TBC1D30: (cell type enhanced, 30.8 nCPM)
- IFRD1: (cell type enhanced, 72.6 nCPM)
- ANKRD33B: (cell type enhanced, 658.4 nCPM)
- ZSWIM4: (cell type enhanced, 32.3 nCPM)
- F11 (coagulation factor XI): (group enriched, 47.4 nCPM)
- ABCC6: (cell type enriched, 143.0 nCPM)
- HOXD10: (cell type enhanced, 95.1 nCPM)
- RAB11FIP5: (cell type enhanced, 39.5 nCPM)
- VASN: (group enriched, 96.0 nCPM)
- SLC13A3: (cell type enriched, 1346.5 nCPM)
- SLC43A2 (solute carrier family 43 member 2): (cell type enhanced, 181.1 nCPM)
- GPS2: (cell type enhanced, 19.0 nCPM)
- CMTR2: (cell type enhanced, 36.0 nCPM)
- CHAD: (cell type enhanced, 16.2 nCPM)
- HNRNPL: (cell type enhanced, 57.7 nCPM)
- GPRASP1: (cell type enhanced, 13.8 nCPM)
- AFAP1L2: (cell type enhanced, 126.7 nCPM)
- SBSPON (somatomedin B and thrombospondin type 1 domain containing): (cell type enhanced, 314.6 nCPM)
- RANBP3L: (cell type enhanced, 357.8 nCPM)
- TCAF1: (cell type enhanced, 77.7 nCPM)
- HOXD8: (cell type enhanced, 82.0 nCPM)
- CRLS1: (cell type enhanced, 87.1 nCPM)
- ZNF502: (cell type enhanced, 6.6 nCPM)
- NHS (NHS actin remodeling regulator): (cell type enhanced, 1595.4 nCPM)
- SLC5A8: (cell type enhanced, 59.6 nCPM)
- TRIM73 (tripartite motif containing 73): (group enriched, 27.3 nCPM)
- RASL11B: (group enriched, 53.2 nCPM)
- CRYM: (cell type enhanced, 44.3 nCPM)
- TRPM7: (cell type enhanced, 2550.7 nCPM)
- TMEM200C: (cell type enhanced, 36.1 nCPM)
- MYO19: (cell type enhanced, 79.3 nCPM)
- KLF15: (cell type enhanced, 56.6 nCPM)
- B3GALT5: (cell type enhanced, 68.8 nCPM)
- SLC25A42: (cell type enhanced, 182.0 nCPM)
- GLUD2: (cell type enhanced, 2.9 nCPM)
- CACFD1: (group enriched, 11.6 nCPM)
- CACNA1E: (group enriched, 248.2 nCPM)
- CRK: (cell type enhanced, 69.2 nCPM)
- ZNRF3: (cell type enhanced, 1195.5 nCPM)
- TSPEAR: (group enriched, 68.4 nCPM)
- PTH1R: (cell type enriched, 1120.4 nCPM)
- MAD1L1: (cell type enhanced, 83.9 nCPM)
- SSC4D: (cell type enhanced, 38.9 nCPM)
- FGD5 (FYVE, RhoGEF and PH domain containing 5): (cell type enhanced, 71.7 nCPM)
- SLC4A7: (cell type enhanced, 613.9 nCPM)
- BCAP29: (cell type enhanced, 49.6 nCPM)
- ATF6B: (cell type enhanced, 31.1 nCPM)
- PPP1R3B: (cell type enhanced, 22.2 nCPM)
- RASSF4: (cell type enhanced, 407.1 nCPM)
- CYFIP2: (cell type enhanced, 519.8 nCPM)
- PTGR1: (cell type enhanced, 835.7 nCPM)
- CTNND1: (cell type enhanced, 142.5 nCPM)
- ABLIM2: (cell type enhanced, 1220.0 nCPM)
- PPARGC1A: (cell type enhanced, 802.7 nCPM)
- PTPN3: (cell type enhanced, 302.9 nCPM)
- GAL3ST2: (cell type enhanced, 7.2 nCPM)
- SGK2: (cell type enhanced, 84.7 nCPM)
- ZNF773 (zinc finger protein 773): (cell type enhanced, 5.7 nCPM)
- TAF15: (cell type enhanced, 375.5 nCPM)
- ASPA: (cell type enhanced, 177.5 nCPM)
- AC011043.1: (cell type enhanced, 18.7 nCPM)
- CTTN: (cell type enhanced, 126.6 nCPM)
- KLHL14: (cell type enhanced, 79.2 nCPM)
- ENTREP2: (group enriched, 163.4 nCPM)
- TMC7: (cell type enhanced, 92.1 nCPM)
- MLLT6: (group enriched, 101.8 nCPM)
- ARHGAP11A: (cell type enhanced, 2.0 nCPM)
- GOLGA8M: (cell type enhanced, 9.5 nCPM)
- CDC14A: (cell type enhanced, 1893.4 nCPM)
- GAL3ST1: (cell type enhanced, 24.0 nCPM)
- RBSN (rabenosyn, RAB effector): (group enriched, 29.4 nCPM)
- MCF2L: (cell type enhanced, 382.7 nCPM)
- APBB2: (cell type enhanced, 1784.0 nCPM)
- RNF39: (cell type enhanced, 2.7 nCPM)
- MANSC1: (cell type enhanced, 16.6 nCPM)
- OTUD1: (cell type enhanced, 9.5 nCPM)
- CYP4F8: (cell type enhanced, 2.6 nCPM)
- MBOAT7: (cell type enhanced, 62.4 nCPM)
- AP1S3: (cell type enhanced, 150.1 nCPM)
- MMP28: (cell type enhanced, 78.6 nCPM)
- FRMD1: (group enriched, 166.0 nCPM)
- RXRB: (group enriched, 15.9 nCPM)
- PAX8 (paired box 8): (cell type enhanced, 1370.5 nCPM)
- OTOGL: (cell type enhanced, 65.3 nCPM)
- TTC38: (cell type enhanced, 191.5 nCPM)
- NLK: (cell type enhanced, 841.9 nCPM)
- ITGB6: (cell type enhanced, 465.8 nCPM)
- WASHC1: (group enriched, 326.8 nCPM)
- ACSF2: (cell type enhanced, 467.1 nCPM)
- HSPA12A: (cell type enhanced, 322.6 nCPM)
- MED22: (cell type enhanced, 10.1 nCPM)
- MTMR9: (group enriched, 38.6 nCPM)
- PAOX: (group enriched, 7.8 nCPM)
- CMTM4: (cell type enhanced, 253.2 nCPM)
- KLF7 (KLF transcription factor 7): (cell type enhanced, 697.4 nCPM)
- PALS1: (cell type enhanced, 637.0 nCPM)
- FOXL1 (forkhead box L1): (cell type enhanced, 7.2 nCPM)
- NRK: (cell type enhanced, 144.7 nCPM)
- ENSG00000281039: (cell type enhanced, 68.9 nCPM)
- TNS3: (cell type enhanced, 693.3 nCPM)
- ADRA1B: (cell type enhanced, 73.8 nCPM)
- NUP160: (cell type enhanced, 95.2 nCPM)
- NPHS2: (cell type enriched, 2016.5 nCPM)
- FHIT: (cell type enhanced, 2769.7 nCPM)
- ARHGEF5 (Rho guanine nucleotide exchange factor 5): (cell type enhanced, 15.5 nCPM)
- KCTD1: (cell type enhanced, 559.6 nCPM)
- RIPOR1: (cell type enriched, 771.5 nCPM)
- WDR49: (group enriched, 405.5 nCPM)
- LIPC: (cell type enhanced, 88.5 nCPM)
- TMEM106A: (cell type enhanced, 94.5 nCPM)
- GTF2H2C (GTF2H2 family member C): (cell type enhanced, 48.7 nCPM)
- PLCL2: (group enriched, 153.1 nCPM)
- HNF1A: (cell type enhanced, 66.4 nCPM)
- HSF1: (cell type enhanced, 44.9 nCPM)
- PTPRO: (cell type enriched, 8870.9 nCPM)
- B3GALT4: (group enriched, 14.6 nCPM)
- PRAG1 (PEAK1 related, kinase-activating pseudokinase 1): (cell type enhanced, 48.4 nCPM)
- DEPDC1B: (cell type enhanced, 150.8 nCPM)
- ZNF90: (cell type enhanced, 76.2 nCPM)
- ZNF568: (cell type enhanced, 40.5 nCPM)
- CLEC4A: (cell type enhanced, 10.3 nCPM)
- MARVELD2: (cell type enhanced, 44.4 nCPM)
- FAM171A1: (cell type enhanced, 351.3 nCPM)
- RNF212B (ring finger protein 212B): (group enriched, 490.4 nCPM)
- SH3BGR (SH3 domain binding glutamate rich protein): (group enriched, 15.1 nCPM)
- PDGFRB: (cell type enhanced, 190.2 nCPM)
- SALL3: (cell type enhanced, 128.4 nCPM)
- SULF1: (cell type enhanced, 574.0 nCPM)
- AGAP4: (cell type enhanced, 51.9 nCPM)
- CLSTN3: (cell type enhanced, 38.3 nCPM)
- DEMA1: (cell type enhanced, 17.6 nCPM)
- HAO2: (group enriched, 109.7 nCPM)
- PDE7B: (cell type enhanced, 906.7 nCPM)
- RBPMS: (cell type enhanced, 2053.4 nCPM)
- PLEKHA7: (cell type enhanced, 879.2 nCPM)
- SOX7: (cell type enhanced, 1.5 nCPM)
- EPCIP: (group enriched, 37.4 nCPM)
- SMARCC2: (cell type enhanced, 64.8 nCPM)
- INSYN1: (cell type enhanced, 19.4 nCPM)
- ASPRV1: (cell type enhanced, 1.8 nCPM)
- SCN2A: (cell type enhanced, 751.3 nCPM)
- TEN1: (group enriched, 11.6 nCPM)
- CLIC5: (group enriched, 3048.4 nCPM)
- MRNIP: (group enriched, 34.5 nCPM)
- TBC1D24: (cell type enhanced, 16.4 nCPM)
- SLC22A8 (solute carrier family 22 member 8): (group enriched, 148.4 nCPM)
- MECOM (MDS1 and EVI1 complex locus): (cell type enhanced, 5676.7 nCPM)
- HOXB3: (cell type enhanced, 245.1 nCPM)
- CEP43: (cell type enhanced, 110.0 nCPM)
- KLHL3: (cell type enhanced, 668.7 nCPM)
- RNF183: (cell type enhanced, 30.9 nCPM)
- PTH2R (parathyroid hormone 2 receptor): (group enriched, 3087.2 nCPM)
- PILRB: (group enriched, 85.7 nCPM)
- CES3: (cell type enhanced, 55.4 nCPM)
- CRB2: (cell type enhanced, 160.5 nCPM)
- PBX2: (cell type enhanced, 47.0 nCPM)
- KCNIP4: (group enriched, 2854.5 nCPM)
- PDZD9: (cell type enhanced, 3.1 nCPM)
- TPBG: (group enriched, 32.8 nCPM)
- KCTD16 (potassium channel tetramerization domain containing 16): (cell type enhanced, 202.6 nCPM)
- TPD52L2: (cell type enhanced, 34.7 nCPM)
- GPR135: (cell type enhanced, 85.0 nCPM)
- ESRRB: (group enriched, 497.0 nCPM)
- DCAF7: (cell type enhanced, 89.3 nCPM)
- PLA2R1: (cell type enriched, 6773.3 nCPM)
- PKD2L1: (cell type enhanced, 16.5 nCPM)
- L3MBTL4: (cell type enhanced, 964.4 nCPM)
- CCDC125: (cell type enhanced, 66.8 nCPM)
- UGT1A8: (group enriched, 5.7 nCPM)
- C1GALT1C1 (C1GALT1 specific chaperone 1): (group enriched, 7.7 nCPM)
- CAPN12: (cell type enriched, 133.8 nCPM)
- FMN1: (cell type enhanced, 817.3 nCPM)
- DACH1: (cell type enhanced, 5507.1 nCPM)
- INTS3: (group enriched, 100.1 nCPM)
- ENSG00000261130: (cell type enhanced, 1.2 nCPM)
- KCNA1: (cell type enhanced, 1.3 nCPM)
- VPS52: (cell type enhanced, 22.7 nCPM)
- FLRT3 (fibronectin leucine rich transmembrane protein 3): (cell type enhanced, 214.7 nCPM)
- SLC2A9: (cell type enriched, 1694.5 nCPM)
- KRTAP10-4: (cell type enhanced, 2.3 nCPM)
- ACER2: (cell type enhanced, 771.3 nCPM)
- SULT1C3: (cell type enhanced, 5.2 nCPM)
- ENSG00000285253: (cell type enhanced, 81.8 nCPM)
- TOP3A: (group enriched, 24.1 nCPM)
- LRP11: (cell type enhanced, 84.7 nCPM)
- ESRRG: (cell type enhanced, 6180.5 nCPM)
- MRGPRF: (cell type enhanced, 56.5 nCPM)
- DHFR: (group enriched, 882.7 nCPM)
- GPC6: (cell type enhanced, 2171.1 nCPM)
- TRABD2B (TraB domain containing 2B): (group enriched, 1139.1 nCPM)
- TCAIM: (cell type enhanced, 243.4 nCPM)
- RDH13 (retinol dehydrogenase 13): (group enriched, 46.9 nCPM)
- WNK1: (cell type enhanced, 1795.8 nCPM)
- RAB9B (RAB9B, member RAS oncogene family): (cell type enriched, 3.1 nCPM)
- TUBGCP5: (cell type enhanced, 34.2 nCPM)
- RPRM: (cell type enhanced, 2.2 nCPM)
- LNX2 (ligand of numb-protein X 2): (cell type enhanced, 243.9 nCPM)
- LRRC2: (cell type enhanced, 551.8 nCPM)
- NELL1: (cell type enhanced, 369.3 nCPM)
- UTP14C: (group enriched, 13.9 nCPM)
- KBTBD4: (group enriched, 4.6 nCPM)
- LYPD6B: (cell type enhanced, 369.0 nCPM)
- IL11RA: (cell type enhanced, 17.2 nCPM)
- ANXA2R: (cell type enhanced, 1.3 nCPM)
- NRM: (cell type enhanced, 1.0 nCPM)
- FYN: (cell type enhanced, 1092.5 nCPM)
- ZNF623: (group enriched, 18.0 nCPM)
- NES: (cell type enhanced, 141.2 nCPM)
- SSTR2: (cell type enhanced, 12.2 nCPM)
- KCNA4: (cell type enhanced, 16.5 nCPM)
- DUS4L: (cell type enhanced, 11.2 nCPM)
- ENPEP (glutamyl aminopeptidase): (group enriched, 1667.1 nCPM)
- SERF1B: (cell type enhanced, 1.0 nCPM)
- CA10: (cell type enhanced, 1028.5 nCPM)
- BHMT2: (cell type enhanced, 315.7 nCPM)
- SALL1: (cell type enhanced, 54.4 nCPM)
- COX15: (group enriched, 29.4 nCPM)
- SULT1C2: (group enriched, 334.9 nCPM)
- C1R: (cell type enhanced, 35.1 nCPM)
- SLC16A5: (cell type enhanced, 113.8 nCPM)
- MT1HL1: (cell type enhanced, 1.7 nCPM)
- SIM2: (cell type enhanced, 357.3 nCPM)
- SURF4: (group enriched, 30.1 nCPM)
- ISX: (cell type enhanced, 14.7 nCPM)
- EBP (EBP cholestenol delta-isomerase): (cell type enhanced, 11.2 nCPM)
- SEC14L6: (cell type enhanced, 21.2 nCPM)
- ZNF71: (cell type enhanced, 9.0 nCPM)
- CLEC18A: (cell type enhanced, 12.6 nCPM)
- FOXC1: (cell type enhanced, 201.8 nCPM)
- DDTL: (cell type enhanced, 1.5 nCPM)
- GALNT14: (cell type enhanced, 656.4 nCPM)
- ILDR2: (cell type enhanced, 98.3 nCPM)
- FCAMR: (group enriched, 10.9 nCPM)
- WNK4: (cell type enhanced, 246.1 nCPM)
- RHOA: (cell type enhanced, 95.2 nCPM)
- TOM1L2: (cell type enhanced, 919.6 nCPM)
- A4GALT: (cell type enhanced, 58.5 nCPM)
- FARP1: (cell type enhanced, 1116.2 nCPM)
- CDKN1C: (group enriched, 512.8 nCPM)
- GLIS2: (cell type enhanced, 35.6 nCPM)
- GPSM1: (cell type enhanced, 132.9 nCPM)
- VXN (vexin): (cell type enhanced, 15.0 nCPM)
- UPK3B: (group enriched, 13.9 nCPM)
- MICA: (cell type enhanced, 59.1 nCPM)
- SYNJ2BP-COX16: (cell type enhanced, 5.4 nCPM)

Gene class: Elevated expression in Renal nephron cells (cell type group)
